GOBP_ACTIVIN_RECEPTOR_SIGNALING_PATHWAY
Mus musculus, MSigDB 2026.2.Mm, GO biological process

activin receptor signaling pathway

Exact source: GO:0032924

Members (51):
Acvr1 Acvr1b Acvr1c Acvr2a Acvr2b Acvrl1 Bmp10 Bmpr2 Cer1 Cfc1 Cited2 Cripto Csnk2b Dact2 Dand5 Dmrt1 Fgf10 Fgf9 Fst Fstl3 Gdf11 Gdf2 Gdf6 Gdf7 Hjv
Igsf1 Inha Inhba Inhbb Inhbe Lefty1 Lemd3 Magi2 Men1 Mir210 Nodal Nog Ski Smad2 Smad3 Smad4 Smad6 Smad7 Smurf1 Synj2bp Tgfbr1 Tgfbr2 Tgif1 Tgif2 Zc3h3
Zic2
